diencephalon morphogenesis
Mus musculus, Gene Ontology annotations

The process in which the anatomical structures of the diencephalon are generated and organized. The diencephalon is the paired caudal parts of the prosencephalon from which the thalamus, hypothalamus, epithalamus and subthalamus are derived; these regions regulate autonomic, visceral and endocrine function, and process information directed to the cerebral cortex.

Identifier: GO:0048852
Parent terms: is a anatomical structure morphogenesis; part of diencephalon development; part of forebrain morphogenesis
Child terms with annotated genes: hypophysis morphogenesis (3)
Aspect: biological process
Evidence codes: IEA electronic annotation; IGI genetic interaction; IMP mutant phenotype

Genes annotated directly (3):
- Sox2 (SRY (sex determining region Y)-box 2): acts upstream of or within, IMP PMID:15240551
- Otx2 (orthodenticle homeobox 2): acts upstream of or within, IGI with Otx1 PMID:20816794 | involved in, IEA
- Otx1 (orthodenticle homeobox 1): acts upstream of or within, IGI with Otx2 PMID:20816794 | involved in, IEA

Further genes annotated to more specific terms (3):
Duox2, Prop1, Wnt5a
